Disease: blastomycosis
Species: Homo sapiens
Database: Alliance of Genome Resources disease annotations
Description: A primary systemic mycosis that results in a systemic fungal infection, has material basis in Blastomyces dermatitidis, transmitted by airborne spores and has symptom skin lesions, has symptom lung lesions and has symptom pleural thickening.
Identifier: DOID:12663
Synonyms: blastomyces dermatitidis Infection; blastomycoses; blastomycotic infection; Chicago disease; Gilchrist's Disease; Gilchrist Disease
Parent terms: is a primary systemic mycosis; is a dermatomycosis; is a Fungal Lung Diseases
Evidence codes: IAGP association of genotype and phenotype

Associated genes (1):
- GC (GC vitamin D binding protein): implicated, IAGP PMID:25459678
